STK39 (serine/threonine kinase 39)
Homo sapiens, KEA3, prePPI library

Content: binding partners predicted by PrePPI

Interacting proteins (258):
ROCK2, PXK, UHMK1, MAP4K1, PRKACB, ALK, MAP2K1, MAP3K1, MBP, YWHAG, RTN4, KCNE3, SRPK2, CAV1, APP, RELT, MAP2K7, SEPTIN2, AURKA, DAPK3, SYK, NOL3, IRS2, ROCK1, PDPK1,
DAPK1, GRK5, HSP90AA1, MAPK11, WNK1, PRKD1, CAMK2B, DRD2, BMPR2, MAP3K4, OGA, PAK1, AKT2, TLK1, ITK, MIB1, UACA, ATL2, AKAP5, MAP3K7, TESK1, NOS3, PRKAR2A, BMX, THY1,
CREB1, AKT1, DMPK, PAK2, PRKCZ, MAST4, PTPN11, NRBP1, PKD2, ILK, ACTN4, PSG1, SPEG, CDK1, GJA1, RPS6KC1, DCLK3, P2RX3, MAP2K4, LATS1, MAP3K3, CCNB1, STIM2, PLK3, FKBP9,
P2RY12, MAP2K2, ERBB4, ORAI1, CCKAR, STK25, GSN, PIK3R1, PRKCB, ATP1A1, PKN2, STYK1, TRIB3, SUMO2, JAK2, GRK2, ADRA2A, PRKACA, BMPR1A, MASTL, SLK, ARX, PRKAR2B, MAPKAPK5, SLC12A5,
PRKCD, MAPK14, CAMK2D, SGK1, MAP3K12, YWHAZ, CAB39L, JAK1, CUL3, PRKCI, OXSR1, CILK1, PHKG1, ACACA, CAMK1, TGFBR1, PLS3, NHERF1, STK11, ROS1, MAPK6, ADRB2, PNCK, CSNK1E, YWHAQ,
MAP3K2, HSPA8, FYN, STK24, STK39, GAB2, CDK6, SLC12A2, MAPK12, PAK4, HSPH1, CAMK1G, WNK2, PRKCQ, MAP3K13, MARK3, TSC22D4, RAD23B, DAPK2, STK3, CSNK1G1, KCNA5, PKN1, IKBKB, SPP1,
RPS6KB1, PRKAR1B, TNNI3K, MARK2, WNK3, PRKAA1, WFS1, ULK2, NEK9, SESTD1, RAF1, MAST2, ATM, CAMKK2, LIMK1, TLK2, SMAD3, MAP3K5, SUMO1, PCNA, EP300, CSNK2A3, F2R, ACVR1, KALRN,
PRKCA, HOMER1, GRB2, PHKG2, WNK4, NEDD4L, PRKX, CTNNB1, SNCA, CNKSR3, NEDD4, MAPK1, P2RX5, CAMK2A, TRIO, MAPK13, DRD1, YWHAE, BCL2, GRIN3B, MCHR1, LPAR3, CCND1, CDK14, CDK2,
INSR, PLCG2, CSNK1A1, CHUK, HSP90AB1, TRPC1, PRKAA2, RHOA, EGFR, RPS6KA3, IGF1R, SLC12A6, NUBP1, CDK5, ERBB3, BMPR1B, CDK4, LYN, TGFBR2, SRC, GNAI2, SCYL2, RPS6KA6, YWHAB, RPS6KA4,
LCK, SLC12A1, HNRNPH1, MAP3K8, PRKCE, CAV3, CASK, PRKACG, EHD1, XPNPEP1, PDZK1, NEK3, MAPK3, MAP3K20, PTK2, PLK1, LMTK1, DCLK1, ADORA1, CSNK2A2, CAB39, API5, MAP4K2, RPS6KB2, CSNK2A1,
ATP1B1, OTOF, NLK, GSK3B, HTR2A, PRKAR1A, SNRK, CAMK2G
